Tcf12 (transcription factor 12) (part 1 of 5)
Mus musculus, TFLink, small- and large-scale evidence

Targets (14788):
Pgm2l1, Pacs1, Pkhd1, Eif4a3, Gdi1, Gpr63, Rrn3, Tomm5, Srrd, Six3, Gm28557, Camkmt, Lcn6, Cckbr, Mpig6b, Ndrg2, Ccn3, Chat, Sgms2, Trpm4, Pax2, Zc2hc1a, Tmem132c, Tha1, Pbld1,
Zscan29, Unc13b, Fbxl21, Tmtc1, Mlf1, Nell1, Gcnt7, Dnajb1, Trim63, Fam110d, Hes5, Slc4a2, Foxc1, Nktr, Pik3r6, Gm527, Prkcb, Nlrx1, Borcs5, Prelid1, Arg1, Nme1, Tmem178, Dpep3, Vsnl1,
Ankrd13c, Wnt5b, Twf1, Gjb2, Trub2, Snx1, Srebf2, Tm2d3, Kcnq3, Card11, Nub1, Rgs1, Cfap299, Ppp1r15b, Ubc, Kdg4, Psmd1, Rin2, Rpusd4, Zfp551, Ido1, Sim2, Gm11733, L3mbtl3, Map3k1,
Mdh1, Arfgap2, Lin28a, Arap1, Ttll1, Cep97, Sirt2, Stom, Kank2, Stard7, Deup1, Surf6, Itga9, Zfp677, Napsa, Akain1, Vwa2, Elk4, Virma, Icam5, Rufy1, A530084C06Rik, Ptgds, Vkorc1, Gss,
Tbc1d5, Usp1, Parn, Ppargc1b, Spata31, Cox7c, Cd82, H2ac25, Mapk10, Aldh1b1, Zfp950, Pou2f2, Dync1i1, Ttc14, Isca2, Bola3, Paf1, Bcl6b, Pde3b, Daglb, Vps35, Xk, Gde1, Slc22a16, Calr4,
Lamtor3, Rbpj, Ssbp4, Brcc3, Ndel1, Tubb5, Mettl16, Mlkl, Ahsg, Dctpp1, Vapb, Ttc38, Ccdc180, Anxa4, Slc3a2, Atp11a, Prmt9, Zbp1, Magi2, Man1b1, Nup62cl, Nkain4, Tead3, Ubac1, Ccdc18,
Zfp169, Rps18, Cep78, Whamm, Tubgcp4, Cntnap4, Ttll7, Tbc1d24, Gabrb1, Mvk, Gtse1, Tyw2, Ppib, Trdj2, Slc25a1, Doc2b, Tcf4, Ypel5, Grsf1, Ndufaf5, Ankrd13d, Lgr6, Asb5, Dhx34, Laptm4a,
Zfp451, Trim24, Cfl1, Letm2, Ern1, Krt33a, Eva1b, Rhoc, Hnrnpul2, Mrpl27, Elovl7, Hspb1, Trip4, Kank1, Lrp1, Gtf2h2, Hoxa2, Ptpn11, Nuggc, Ndufb10, Kiz, Ap2m1, Alg11, Plac8, Ppt2,
Pde7b, C1qb, Ss18, Cabp4, Selenon, Dhrs13, Med9, Wdr53, Zcchc8, Inmt, Dbh, Tstd2, Ankrd45, Serping1, Zc3h12a, Rwdd3, Rrp7a, Cldn9, Il10ra, Cyb5rl, Tradd, Marveld3, Klc1, Nsd2, Pde6a,
Prkar1b, Trps1, Pwwp3a, Zfand2a, Ccpg1, Trappc11, Cln6, Miga1, Svil, Uso1, Hoxc8, Klf16, Wasf2, Mesp1, Gpd1, Rgs2, Glrx3, Ndufa11, Slc17a9, Dio1, Paqr7, Stpg1, Aco2, Dip2a, Tgif1,
Ccna1, Pcdhga3, Card19, Lamc3, Nudt14, Suco, Pitpnm3, Rlf, Ifi207, Rnmt, Keap1, Ifna2, Duox2, Fam185a, Zfp786, Gm9945, Prpf18, Plp2, Oaz2, Stard5, Atg16l1, Cxxc4, Arl8a, Foxb2, Trpm8,
Uqcr10, Rnf187, Susd1, Erbin, Evi2b, Trp73, Znhit6, Hook3, Gnb1, Trp53inp1, Asb13, Brd9, Cdkl3, Tsnaxip1, Slc33a2, Metrn, Slc7a4, Ubap2l, Mboat2, Epb41l3, Iqcb1, Hsd17b11, Agps, Asb2, Ube2e1,
Zfp202, Tmem191, Foxj2, Ift122, Pkn1, Pde9a, Elovl3, Qser1, Rabggta, Pdpk1, Arf3, Eri2, Tmem116, Dhx30, Ttc24, Ccdc170, Nacc1, Slc23a4, Marveld2, Hyal3, Plekhh1, Pepf, Gcgr, Tmcc2, Zfp606,
Bcl11b, Ddx10, Pdgfc, Nudt16l1, Myorg, Xpr1, Cyhr1, Zfyve21, Osbpl6, Nle1, Ccdc9b, Fam171a1, Arglu1, Klhl20, Arid1b, Faf1, Mpnd, Acp1, Wnt7a, Arfip1, Ift57, Pklr, Rhd, Net1, Aplnr,
Tmem164, Add1, Cbr1, Ano5, Foxn2, Map3k14, Defb36, Haus8, Thrap3, Orm1, Zeb1, Racgap1, Glt1d1, Calcoco1, Chrna9, Cnot4, Dusp28, Strn3, Trappc6a, Slc10a3, Fam222a, Cep126, Golga1, R3hdm4, Gba1,
Slc15a4, Tnip3, Sh3glb2, Ttc7, Ttll11, Prkrip1, Cacnb3, Gnpda2, Acy1, Zfp1, Htr2b, Flvcr1, Rbm10, Tnc, Proser3, Rassf8, Ifi30, Ido2, Acsl1, Ndufb3, Ift56, Gch1, Oser1, Rprd1a, Anpep,
Ints2, Cd72, Gcdh, Slc49a4, Pdzph1, Coprs, Dus2, Pick1, Moxd1, Fanci, Cd300ld3, Vstm2l, Cog4, Fkbp1b, Cyb5d2, Kansl3, Rnf167, Atp6v0a4, Sall2, C730034F03Rik, Cntnap5b, Irgm2, Tbc1d10c, Cd226, Sema3d,
Eya4, Calca, Dnah10, Ccdc22, Echdc2, Ccdc112, Zfp57, Ang, Gstt2, Dars1, Styxl2, Fat4, Nat3, Glis3, Cdon, Msantd1, Appl1, Hnrnpa3, Zfp1008, Ctu2, Sel1l, Btbd8, A2m, Gpr20, Micos13,
Gstp2, Ndufa6, Ncf1, Cd79b, Mrps12, Kif24, Irf2bp1, Pogz, Samm50, Micu1, Klhl30, Ing4, Islr2, Ppfibp2, Nmnat2, Vsir, Atl2, Pabir1, Tmem8b, BB014433, Pbrm1, Cnih3, Impa2, Zfp568, Pi4ka,
Traf6, Ciart, Katnip, Mtmr14, Ninl, Mtnr1a, Hivep2, Mrgbp, Pcgf1, Gzf1, Tom1, Erlin2, Zkscan6, Vcp, Rabac1, Fcgbp, Rbp7, Adcyap1, Acsl4, C1ql1, Tatdn2, Pitpna, Dmap1, Gpr108, Rpl3l,
Zfp512b, Arhgef2, Tmod2, Arhgef11, Mtch1, Wnt3, Pnrc1, Arl5c, Ppp2r5b, Pdha1, Imp4, Plpp5, Lin7b, Uqcr11, Ubxn1, Cct2, Sfxn3, Lrrc61, Meioc, Nucks1, Slc5a6, Aif1l, St3gal3, Ccm2l, Mt2,
Emx1, Degs1, Ppp6r1, Ttc27, Lin28b, Adss2, Hnrnpm, Igf2bp3, Fam204a, Traf4, Hrh1, Psme3, Pja2, Abhd4, Wdr95, Tagln3, Nxpe2, Ccr10, Fbxl13, Ptpru, Hic2, Bcl11a, Orai2, Med18, Ranbp9,
Lancl2, Pik3c2g, Fbxl5, Mrpl35, Chst2, Lama5, P3h3, Abhd8, Gnptg, Zc3h13, Scfd2, Nfatc3, Hrob, Sdk1, Trim50, Dynlt1, Casp4, Foxa3, Entpd7, Atp7b, Tmed5, Plbd2, Zfr, Cox7a2, Efhc2,
Cblb, Eln, Ccdc124, Casr, Tshz2, Med16, Tspear, Vps33b, Marf1, Ptprn, Adamts2, Plxna3, Zfp536, Cdc27, Cdk13, Endod1, Rpl18a, Pi4k2a, Prpsap2, Penk, Rpl22l1, Mif4gd, H1f2, Syncrip, Chchd1,
Or2z9, Gem, Sap30, Gm10964, Adam10, Sh3rf1, Slc2a4, Exoc7, Ddx6, Tsc22d4, Smim7, Evc, Polr3c, Thoc3, Exph5, Mphosph8, Rpn2, Zdhhc14, Hira, Elavl1, Rnf225, Gm9936, Lig1, Otud6b, Hmg20b,
Pard6b, Selenos, Bcor, Phpt1, Zfp748, Dynlt2b, Nat10, Hs2st1, Fbxw5, Kctd8, Kcna3, Art5, Bsx, Faap24, Rps6ka5, Map3k9, Mast1, Slc75a1, Celf2, Poldip3, Rab27b, Dclre1c, Rnf213, Samd5, Adck2,
Pou4f3, Epop, Mpzl1, Reck, Atp13a2, Znhit3, Ppil6, Gimap7, Slc47a1, Cdca4, Maff, Erlin1, Cstdc1, Nt5c3, Ctdsp1, Klhl14, Ell, Hoxc6, Rnf149, Nectin1, Acvr1, Ehmt1, Grtp1, Apool, Tmem125,
Scnn1g, Gpn1, Carinh, Ca11, Gatd1, Kctd1, Mocos, Cspg4, Fgf9, Tctn1, Rdh12, Laptm4b, Esp8, Pde8a, Hoxd3, Foxl2, Cplane1, Hoxd10, Spryd7, Ccdc137, Bag3, Abcc2, Slc16a9, Dgkd, Il20ra,
Uprt, Mpdu1, Npffr2, Boll, Dhx35, Cd320, Ap1m2, Sh3gl1, Myo6, Alox5ap, Pif1, Tm9sf5, Taf11, Ccdc92b, Irgq, Dscc1, Kcnh4, Arid2, Wdr74, Zcchc18, Ctla4, Nudcd2, Pfdn4, Pip4p1, Zfp825,
Usp53, Haus7, Jak3, Kcnk4, A030005K14Rik, Eif3k, Tusc3, Lta, Tmem121b, Gpr27, Cd52, Eepd1, Smndc1, Stk39, Rpl13a, Prdm16, Dhtkd1, Aip, Mmp15, Ddx42, Nup58, Arid3b, Srr, Bin3, Mrpl34,
Zfp65, Igfals, Ring1, Chpf, Kcnmb1, Lsamp, Tmem256, Msl3, Wdcp, Neu1, Gltp, Rbm17, Bnc1, Pid1, Arhgap32, Alk, Cyp1b1, Kiaa1522, Atp5f1d, Gbp2, Arhgef7, Sec22b, Plekhm1, Txlng, Ube2m,
Fam135a, Ube4a, Sco1, Msc, Plxna1, Evx2, Dnm3, Ankk1, Prnd, Trim27, Nlrp6, Mmaa, Kcnq1, Malt1, Msi1, Dennd2b, Hmgn1, Pbx1, Mybpc2, Rnf130, Nvl, Sdr9c7, Kansl1, Fam111a, Prss16,
Gabpa, Tzmp1, Slco2b1, Bmp2k, Cryl1, Epb41, Sec61a1, Alkbh2, Mcl1, Wdr75, Rab3d, Kcnh8, Pnpla3, Eif4a1, Ramp1, Fibp, Tmem238, Cited2, Aph1b, Dnah9, Clpp, Atf6, Nudt3, Aggf1, Hk1,
Ilf2, Antkmt, Gm17545, Pamr1, Rad51c, Utp25, Amigo2, Snap23, Ybx2, Dact2, Ggnbp2, Asic4, Pet100, Insm1, Mroh1, Wdfy3, C2cd4b, Lrrc4b, Mapk1ip1l, Sfxn2, Cldn23, Shpk, Impg2, Hus1, Ndufb11b,
Myo18b, Tmcc1, Ahi1, Serpina10, 2210418O10Rik, Zfp185, Spty2d1, Phf21a, Zfp719, Grpr, Map2k5, Klhl31, Lmo4, Qsox1, Art3, Ncald, Zfp143, Mmp28, Kpnb1, Nkiras1, Armcx6, Nsmce1, Gpr68, Vars2, Kcnk6,
Zfp369, Pcdh19, Efnb2, Nfu1, Phox2b, Azi2, Begain, Adam5, Sh2d6, Ccdc73, Ptgs2, Pik3cg, Ccnb2, Gemin2, Abtb2, Usp33, Trappc3, Cmklr1, Prrg1, Utf1, Dcaf4, Sgo2, Rell1, Cept1, Cnot9,
Gpi1, Lingo2, Ngdn, Ceacam19, Srprb, Dynap, Nt5c3b, Pde4a, Pimreg, Nadk, Ssc4d, Ipo7, Prss33, Ctnnal1, Ccdc57, Zfp280b, Phf8, Ppp5c, Cfap46, Ddb2, Rab10, Pcdhga8, Lrit3, Gm10837, Irf2,
Klf8, Golm2, Camsap2, Prkch, Tifa, Lag3, Psd3, Dpysl2, Il33, Pou2af1, Iqgap2, Ocel1, Actr10, Slc6a9, Rpl19, Ate1, Pex3, Atp6v0e2, Gpsm1, Mcf2, Ptpn13, Smo, Pacs2, Vasp, Mef2b,
Mettl25, Pacc1, Dnajc5g, Vwa8, Spin1, Stx3, Gm12258, Vill, Bclaf1, Slc38a8, Dmbx1, Tmem138, Snrpd3, Gtf2h5, H3c1, Vps26c, Copg2, Entr1, Id1, Rfx1, Bhlhe41, Frmd5, Gm29427, Matn2, Lrrc18,
Ascl4, Mapk7, Pum3, Gm15217, Aen, Yaf2, Zfp207, Dgkk, Map4k4, Pitpnc1, Camk2a, 9130213A22Rik, Vps33a, Sox9, Stt3a, Rab6a, Mrpl36, Oip5, Raver2, Psma6, Lrrtm4, Syf2, 9230112D13Rik, Ormdl2, Cant1,
Ldlrad4, Tdrd7, Cmah, Kbtbd12, Amd1, Gdf11, Tax1bp1, Zbtb24, Prmt5, Clec4a2, Dip2c, Pgm1, Myo5b, Bcl2l11, Ppp1r11, Cnpy4, Zfp809, Casq1, Nat8f1, Stx17, Pfdn5, Kctd2, Zdhhc24, Zbbx, Map3k15,
Cipc, Cd48, Zfp707, Abca2, Rab7b, Klhl10, Tmpo, Nadsyn1, Mmp17, Adora1, Izumo1r, Mien1, Pip5k1a, Nt5m, Slc9a2, Zfp92, Kbtbd8, Ms4a7, Sprr2k, A830005F24Rik, Oaf, Irag2, Nmral1, Dip2b, Tyw5,
Farsb, Golga7, Pkp1, Trappc2, Vma12, Pnpla6, Mapk1ip1, Ndufab1, Adamts3, Rps11, Ptprcap, Rheb, Fcer1g, Itpr1, Tcof1, Lrrc3, Tbc1d32, Rtca, Drg1, Cmtr1, Lrriq1, Rnaseh1, Dhx32, Sh2b3, Ccdc50,
Magi3, Plch1, 1700019A02Rik, Letmd1, Ggt7, Cfap119, Rasd2, Fip1l1, Araf, Xcl1, Ggps1, Supt6, Gapdhs, Stat5b, Rad51, Wapl, Bet1l, Galnt7, Shisal1, Tpcn1, Ift46, Nfil3, Kat2b, Pcsk1n, Cdcp1,
Zfp157, Fmn1, Ccdc28b, Pinlyp, Irx5, Stard8, Ptpn20, Dusp29, Cetn2, Mpp2, Cep135, Eef1a1, Gltpd2, Fabp7, Tmed10, Xtbd1, Espnl, Bmpr1a, Decr2, Lmod3, Pikfyve, Zfp623, Rgs13, Snx32, Prrg3,
Acbd5, Cpsf2, Krtap1-3, Ube2n, Stx5a, Crip2, Adamts6, Shisal2a, Dram1, Tmem263, Mrps14, Gulp1, Hivep1, Spin2c, Id2, Sdad1, Ap1s2, Tcp11l2, Tmtc2, Cdh11, Nptx2, Pcdh9, Hspbp1, Lsm6, Ly86,
Ablim1, Eif3d, Zfp518a, Serpinb6c, Igsf23, Ddx27, BC106179, Prr14, Cd200, Gnat2, Xpo1, Mon2, Smg6, Zfyve19, Nckap1, Ly6g6c, Vdr, Kctd12b, Tfb2m, Smim30, Urb2, H2aj, Gsap, Crabp2, Cfc1,
Camk2d, AI987944, Cdk9, Cdt1, Wdtc1, Cnpy1, Klra5, Gemin6, Cd151, Mansc1, Hspb6, Rab33a, Rps27, Rpsa, Washc4, Zbtb18, Trim80, Chst7, Ramacl, Pcdh18, Hcfc1, Zbed6, Pfkfb1, Lhx4, Extl3,
Cyp7b1, Mansc4, Gbp5, Noazfp, Slc13a3, Sir2l1, Smarca5, Arhgap18, Gpr21, Loxl4, Rpl15, Rfc2, Tex52, Brwd1, Gm10941, Hexb, Rtl8c, Chmp2a, Ifih1, Krtcap2, Bdp1, Tmem50b, Lrrc40, Phxr2, Lrrc23,
Slx1b, Dok7, Hsf1, Tma7, Pola2, Prkce, Fam219b, Daam2, Slc25a42, Erich5, Cdc42ep2, Ppp3cc, Crem, Mtss2, Gabrq, Trim55, Notch1, Exog, Akr1c12, Btnl10, Foxi3, Heatr5a, Notch4, Iqck, Alg1,
Wasf1, Dipk1a, Kcnh5, Rax, Edc4, Pef1, Prkcsh, Trav7-5, Ncdn, Smco4, C2, Pir, Dtna, Cryba1, Ostm1, Erbb4, Tapt1, Cd300c, Slc35a2, Chst12, Gramd2a, Misp3, Aipl1, Rcc2, Cacnb2,
Trim32, Qtrt2, Inafm2, Adcy4, Uqcc3, Celsr1, Engase, Mc5r, Bub1, Reep4, Katnbl1, Rab1b, Ecel1, Tbc1d17, Wdr31, Entpd6, Ndufs7, Dnajb3, Strn, Nek11, Cfap52, Prrg4, Slco1a6, Ppfia4, Trim21,
Prr18, Dbx1, Ndufaf7, Sf1, Secisbp2l, Glt8d1, Pgr, Nutm1, Fmnl3, Cdhr18, Herpud1, Tomm70a, Immp1l, Rab23, Afg1l, Ctu1, Rab30, Katna1, Gabra4, C1qtnf2, Mest, Ndufa9, Cdc42bpa, Fancd2, Mphosph9,
Dcun1d3, Arf5, Psmd11, Nat8f4, Slc7a1, Xntrpc, Evi5l, Tlcd3a, Il12a, Sync, Ly75, Eno1, Tbcb, Cacna1d, Hoxb1, 2310009B15Rik, Ints4, Tbx2, H2-M3, Slc38a4, Smc4, Fastkd2, Gm26965, Tesk2, Papss1,
Thap7, Ferry3, Nrp1, AA986860, Gpha2, Ermap, Cad, Pmaip1, Osbpl7, Tmem39a, Med29, Slc61a1, Endov, BC034090, Rgs14, Ube2j1, Nsd3, Tmeff1, Col23a1, Cog7, Epn1, Sec14l4, Rpl27, Slc7a3, Iqgap3,
Tm9sf1, Emc9, Ikbke, Htra1, Zcchc13, Alkbh1, Slc39a6, Slc22a3, Zfp120, Crhr2, Seh1l, Coq10a, Rnf215, Ets1, Rap2a, Evi5, Mmadhc, Ibtk, Spmip2, Kctd10, Adck1, Ptp4a3, Apba3, Myo15b, Atp5mf,
Clcf1, Hspbap1, Lmcd1, Ccl27a, Arnt2, Rad23b, Serinc3, Cmip, Caprin1, Ctrb1, Pdhx, Lbx1, Slc25a35, Unc119b, Trim6, Qrsl1, Clasp1, Hars1, Hoxa3, Actc1, Epo, Ccdc13, Rpl3, Decr1, Lca5,
Plekhg5, Nin, Mtnap1, Ak2, Fzd4, Tdp1, Cox8b, Pdcd11, Cd59b, Fsd1, Echdc1, Gpr180, Man1a, Slc46a1, Atp9b, Sqle, Rnf19b, Gstk1, Thsd4, Crisp1, Bace2, Psmb2, Otulin, Zscan5b, Ror1,
Spast, Eva1a, Wdr36, Tmcc3, Nucleolin, Prg3, Stk4, Il11ra1, Rab5if, Rhbdd1, St3gal5, Plxnd1, Tspan3, Rpap1, Actr3, Ankrd46, Hormad1, Hnrnpk, Fam81a, Gmppa, D16Ertd472e, Stx12, Adm2, Man2b2, Stx18,
Spink10, Ints11, Ticrr, Urb1, Polr2h, Grm4, Pkn2, Slamf9, Nsl1, F2rl1, Tubb2a, Fbxo36, Gm10271, Thap3, Nedd9, Tceal9, Gnaq, Gm7008, Ddx39a, Nhlrc3, Afg3l1, Fam216a, Hspa1a, Cenpb, Cnksr2,
Spata24, Sesn3, Myg1, Cimap1b, Nfat5, Nup133, Susd6, Msl2, B3gat3, Eed, Wdr27, Mrps18c, Gbp4, Dsel, Gabarapl2, Ccr5, Grk3, Ulbp1, Kif3a, Abce1, Uba2, Kcnh2, Serbp1, Slc38a9, Tmem62,
Crx, Dusp9, Ache, Cd40, Gm3411, Plxdc2, Tpmt, Sin3a, Epha3, Tgm4, Kif5a, Ltk, Yju2b, Purg, Nipal2, Foxr1, Cytip, Col26a1, Zfp341, Elmod2, Gramd4, Sel1l3, Wdr81, Matcap1, Actn4,
Add2, Rad50, Ptpn5, Dclk2, Arpc5l, Hmx3, Gask1a, Brd7, Cenatac, Perp, Tspyl1, Spata13, Mlh3, Cav1, Coxfa4l3, Map7d1, Men1, Hmgb1, Zfp239, Olfm3, Card14, Ltf, Dusp22, Rsph3a, Dnaja1,
Mlx, Rfc4, Dmrta2, Ccdc6, Niban2, Prdx6, H2-K1, Nek7, Dleu7, Pomgnt1, Dnph1, Hmgxb3, Wrn, Rap1b, Nmur2, Fh1, Sf3b1, Gfap, Lyrm4, Hgd, G6pc3, Slc7a6os, Clba1, Tmem39b, Churc1,
Tmem242, Wfdc15a, Ppp1r1a, Pold1, Tm7sf2, Gga1, Spats1, Ythdf2, Ncoa5, Nrbp1, Ndufaf4, Nol8, Tpst1, Dap, Slco5a1, Atg9b, Cfap45, Rhot1, Tmem19, Fstl3, Skp1, Rab5c, Twist1, 4930524J08Rik, Slc25a44,
Zfp639, Sipa1l3, Zfp990, Zfp407, Tmem80, Egfl7, Mcph1, C1rl, Blzf1, Utp14b, Gm14137, Bysl, Adra1a, Esrra, Anapc16, Fkbp11, Akr1b8, Mstn, Dpp4, Sfmbt1, Mmgt1, Foxr2, Alkbh8, Mroh6, Rusc1,
Rdh11, Adam17, Panx1, Amer1, Itgb7, Nrxn2, Rabgap1l, Ccdc117, Rbmxl1, Vac14, Dhx16, Gns, Ark2n, Psmc1, Aebp1, Capza2, Lysmd4, Shprh, Arl6ip1, Lats1, Riok1, Cdh24, Arhgdib, Psmb11, Dclk1,
Btbd17, Lix1, Numa1, Dnajc12, St6galnac3, Osbpl9, Abcb10, Ncf4, Capn12, Try4, St14, Abcg8, Mims1, Chst1, Exoc3l, Capn3, Tardbp, Piezo2, Cyc1, Hemk2, Ess2, Ostf1, Prr14l, Mrpl15, Spon1,
Wwtr1, Gm5148, Shisa7, Cenpi, Cd63, Abcc9, Syvn1, Clhc1, Tspyl4, Serinc5, Glmn, Gm3248, Mapt, Htr3a, Zw10, Kifc5b, Mybphl, Arg2, Upp2, Dbnl, Sephs1, Yeats4, Bcas3, Mapkapk3, Haus1,
Dhdh, Ifitm1, Tmsb10, Lhx3, Bri3, Bach2, Noto, Xrn2, Zfp994, Trim56, Doc2a, Bnip3, Acta1, Ssmem1, Hdgfl3, Lrrc30, Zyg11a, Mt1, Cenpv, Eef1akmt2, Frrs1l, Fasl, Troap, Mobp, Mlec,
Gpr4, Odf2l, Chuk, Otop1, Sema6c, Usp36, Ap1b1, Mdga2, Iffo1, Gm21981, Trappc2b, Il1rapl2, Dsn1, Arpc2, Igfbp2, Ola1, Top1mt, Slc40a1, Tdp2, Rnf168, Ghdc, Uggt2, Rfx7, Pxt1, Ercc6l,
Csnk2a1, Nkd2, Kdr, Sulf1, Prkab2, Cdc50a, Ddx3x, Grm6, Ube2a, Bbs7, Ubqln1, Slc25a16, Dpp8, Tox4, Ints12, Akap12, Sema3c, Prkaa1, Tagln, Pf4, Snai2, Gstm4, Tsen34, Clk4, Vezt,
Ier2, Rbfox1, Ripor3, Zfp740, Hcn1, Rfx8, Sumo3, Fmc1, Cdan1, Zfp11, Hacd1, Fam131a, Prps1, Tefm, Fus, Dlx6, Mfap5, Cntrl, Dbr1, Cep95, Fn1, Mfap3, Vps39, S100pbp, Adam11,
Ube2z, Eral1, Loxl1, Bmp7, Zbed3, Bnc2, Ciao1, Tbc1d16, Il17ra, Aloxe3, Kel, Slc39a7, Rb1, Rhbg, Cep55, Magt1, Irx1, Snx4, Neb, Cdc34, Med22, Accsl, Slain2, Procr, Bace1,
Samd15, Tecpr2, Samd10, Dnaaf10, Eme1, Zfp455, Cfap44, Plekha7, Mrps9, Tm9sf4, Cdk16, Rcan2, Fam229b, Abcf2, Ahsa2, Smc6, Cd2bp2, Mgat4b, Erp29, Fam220a, Pycard, Arhgap44, Fsip2l, Klhl25, Socs3,
Mef2a, Acadsb, Kctd20, Fyn, Mrpl3, Smad5, Lyzl6, Rrp8, Hdhd5, Trappc9, Gal3st4, Piwil1, Hemk1, Stam, Gdf15, Gpat4, Smurf2, Atp9a, Cenpf, D430041D05Rik, Txnl4b, Osbpl10, Frs2, Kynu, Pate2,
Mbip, Ticam2, Kdm3a, Kcnip1, Neurod1, Pcolce2, Telo2, Derpc, Ccdc32, 2810408A11Rik, Nbeal1, Meiob, Orc4, Iftap, Tspan12, Mzf1, Urgcp, Mcm2, Kcnk13, Spata22, Stbd1, H2bc21, 1700025B11Rik, Pdcl2, Nova1,
Pag1, Mex3d, Mcrip1, Nradd, Ezh1, Necab2, Cmtm4, Cdk5rap2, Pdx1, Phkb, Postn, Srrm3, Ccdc90b, Dnajc7, Fuca1, Ier5l, Vsx2, Kbtbd3, Phlda1, Nkx2-2, Stox2, Tmem108, Sprtn, Atg4c, Ddx25,
Nalcn, Itprip, Lrwd1, Hectd4, Erich1, Tcam1, Rasl10a, Epha1, Herc1, Pstk, Akr1b10, Eid1, Crb2, Apobec1, Tub, Gusb, Prss34, Hoxa1, Rpia, Gopc, Gas6, Kctd12, Taf7, Tle2, Atf7,
Gm28041, Slc37a2, Rps13, Fgg, Ccdc110, Fastkd3, Abcb7, Czib, Wnt9b, Itpkb, Zfp866, Ube2d2b, Med24, Ift27, Itfg1, Eif3j2, Trafd1, Xab2, Grap, Aifm2, Cchcr1, Coro6, Slc29a3, Taok2, Or5c1,
Uap1l1, Ush1g, Ptov1, Gan, Rgp1, Cox20, Qki, Dohh, Dync1li2, Sharpin, Zfp28, Kcnk2, Cadm2, Luc7l, E2f1, Zfp367, Usp5, Prepl, Pdgfd, Mettl3, Adamts10, Naga, Astn1, Nsmf, Anxa2r2,
Vps16, Acss2, Mea1, Cfap36, Whr1, Acvr2b, Zfp609, Nudt13, Nkrf, Lgi1, Cenpl, Mccc1, Syngr3, Rundc3a, Pth2r, Mrgpre, Lrig1, H3c2, Stmn4, Hhat, Fyb1, Myzap, Cttn, Abcc3, Dennd2d,
Mat2b, Fnbp4, Rpp25, Igsf3, Naa10, Prkcg, Fgfbp1, Hsf3, Mov10l1, Xpa, Phtf2, Ntrk3, Hrct1, Bnip3l, Guca2a, Zfp512, Arhgef19, Ankrd26, Tceal8, Efr3a, Kdm6a, Ampd2, Eif3m, Vav2, Hip1r,
Pcm1, Cep41, Xrcc2, Prss32, Atad2b, Cybc1, Spa17, Osbpl5, Lmbrd2, Cpne9, Mmp27, Tsga13, Atp6v0e, Pgk1, Pcdhgc4, Chmp4c, Srbd1, Cpne5, Rflna, Dennd4a, Zfp532, Pde4dip, Arl4d, Iba57, Atxn2,
Cfap100, Ubash3a, Zfp503, Tex30, Ccdc66, Tia1, Ift43, Ube2e3, Ctxn3, Upf3b, Plat, Dennd5a, Nectin2, Phb2, Rmdn3, Cr1l, Txnrd2, Lztfl1, Lnx2, Cxcr5, Gm14443, Cripto, Arhgef3, Prkra, Baz1a,
Fam117b, Ubr2, Clvs1, Hoxc4, Pus3, Kctd17, Phax, D17H6S53E, Ctss, Mtx1, Grep1, Hnrnph3, Wbp11, Ap5s1, Tmem25, Dll4, Ada, Mettl9, Jtb, Brd8, Gng8, Map3k6, Plod1, Cdh18, Smg7,
Rgs7bp, Fitm2, Zfp275, Lrrcc1, Tmem40, Bbc3, Ttk, H2-Ab1, Dynlrb1, Ephx2, Cib1, Elovl5, Spata2, Sptbn1, Eva1c, Eif4ebp1, Dop1b, St8sia4, Nmt1, Tmem192, Mfap3l, Qprt, Hsph1, Tnr, Irf4,
Mfsd6l, Ak5, Slc8a3, Zfp81, Itgbl1, Enkd1, Slfn2, Lactb2, Rnd3, Rhbdl2, Fam76b, Kctd9, Uvrag, Fth1, Osbpl3, Ptgir, Ppp2cb, Fcgr2b, Spata31e2, Pnkd, Satb1, Il21, Tmem176b, Nme6, Shroom4,
Gm6133, Adck5, Gm10912, Fmo1, Serinc4, Nsun6, Ntng2, Chp1, Hif3a, Tnni2, Plcg1, Pjvk, Cnot3, Aldh3a2, Grina, Prokr1, Eno3, Ccdc63, Zim1, Pstpip2, Mkks, Chchd7, Ckmt1, 4930553M12Rik, Sema6b,
Pitx3, Cfap161, Nppc, Hoxa4, Bod1l, 6820408C15Rik, Spsb1, Adamtsl3, Tstd1, Zfp428, Crkl, Mdh2, Bclaf3, Proser1, Gmeb2, Cdkl4, Eif2b2, Commd5, Phip, Pik3r2, Gm3336, Pgm5, Lrrc8e, Mrpl38, Bacc1,
Lrrc42, Wsb1, Actn2, Csrnp3, Chmp7, Ddx56, Ica1, Fgfbp3, Gpr174, Ifrd1, Nsmaf, Pik3r5, Ptpre, Faxc, Spag9, Acaca, Lamp1, Pkp3, Ephx3, Zdhhc1, Cmklr2, Coq10b, Vps13b, Kcne3, Npy1r,
Klk11, Zfp422, Alg8, Mrpl54, Rps6kc1, Mrpl58, Polr2a, Klhl24, Greb1l, Fat2, Srp72, B230217C12Rik, Lyset, Helz2, Synm, Ntng1, Kif7, Tex261, Abl1, Kif20a, Mdp1, Cdk5r1, Rpp30, Lce6a, Ap2s1,
Epn3, Gm43738, Vps18, Rab8b, Usp8, Rmnd5b, Man1a2, Ank2, Kcna7, Stk38, Sh3bp4, Fis1, Cuedc2, Trim39, Sdhaf3, Fam53a, Suox, Acnat1, Zmpste24, Babam1, Snrnp40, Zfp689, Timeless, Tnfsf13, Phldb3,
Mamstr, Clptm1, Sp6, Klhdc9, Taf13, Insc, Tank, Son, C1ql2, Gm20517, Slc7a5, Sgcb, Rpe, Tnfsf9, Sp4, H2-DMb1, Mapk3, Tns1, Matk, Rbks, Cpq, Doc2g, Kcnab2, Cemip2, Slc39a8,
Cacng5, Slc37a1, Rbbp6, Mpv17l, Prps2, Rasa2, Parp10, Serpinb8, Dusp11, Armc5, Gm5447, Scarb1, Ncf2, Nudt7, Ehhadh, Ugcg, Ctdspl, Fkbp10, Ttc8, Chaf1b, Ppm1j, Col14a1, Mafk, Atp6v0d1, Rab11a,
Armcx2, H1f8, Cars2, Lmbr1l, Rnf220, Syndig1l, Ccnt2, Bpifb2, Zfp959, 1700109H08Rik, Ldhal6b, Insyn2a, Stk11ip, Dctn2, Dagla, Eftud2, Trim8, Psma7, Spaca1, Dmgdh, Agap2, Agrp, Cckar, Dgki, Champ1,
Cdkn1c, Hspg2, Gatb, Unc5b, Eif3b, Vwc2l, Rps17, Actr3b, Pde1c, Ces2g, Zfp397, Tsnax, Tmem98, Foxd2, U2af1l4, Tyrp1, Klhl21, Ppp4r3b, Rapgef4, Zfp267, Mrto4, Paqr8, Ldlrad3, Uba3, Dld,
Inip, Grpel2, Cyb561a3, Tdrkh, Pllp, Fnd3c2, Slc35a4, Rtraf, Pfn4, Dennd1b, Lancl1, Tcn2, Zbtb5, Zfp462, Abcg1, Ephx1, Zmynd15, Tmem97, Dusp26, Ccdc40, Hmgn3, Abhd13, Rab24, Lmod1, Elovl6,
Rnf216, Ubl4a, Cav3, Szrd1, Edn3, Coil, Serpina6, Rps4x, Pawr, Usf1, Ddx60, Lmln, Nkx2-5, Mroh8, Zfp653, Ncoa6, Glipr1, Ext1, Tdrd12, Srpra, Cemip, Rassf2, Trmu, Rbm11, Taok3,
Gtf3c5, Pygm, Zfp984, Zbtb45, Ca4, D630045J12Rik, Hacd2, Cfap97d2, Elavl3, Apod, Pop7, Tmem18, Ankef1, Grem1, Scamp1, Speer1d, Ifi211, Prpf4, Spmap2, Rrm2b, Prickle4, Slc25a38, Tsen2, Prdm14, Nr3c2,
Zfp30, Tmem131l, Fancc, Arl5a, Kcnh1, Ccdc82, Atosb, Hdgfl2, Fam174a, Calhm1, Wdr70, Cebpz, Scyl3, Rpl26, Gja1, Npepl1, N4bp1, Slamf6, Apela, Matn1, Mertk, Zfp184, Lrguk, Paxip1, Cisd2,
Sf3b3, Eif2b1, Gpx7, Prcp, Zfp697, Pxmp4, Marchf3, Fdft1, Cdkn2d, Gstz1, Ash1l, Zfp82, Gemin5, Tet3, Gpr171, Otx1, Rpl6, Pcnt, Sumo1, Prr19, Crxos, Arhgap30, Washc3, Ints6l, Tcp11l1,
Ebf4, Il12rb2, Pdk2, Cep70, Slc32a1, Ywhaq, Pdk3, Gm20441, Igfbp1, Calb1, Abhd17b, Pign, Ndufa13, Mcee, Efcab10, Pck2, Acsl3, Rad9b, Fbxo48, Clcn7, Prdm6, Ska3, Mef2c, Clint1, Slc12a8,
Zfp458, Tab3, Raet1d, Zfp513, Psmb8, Mrs2, Parp14, Klhl8, Nagk, Abcc5, Stard3, Kcnd1, Dedd, Gpc2, Hps3, Il1rl1, Bud31, Vcan, Rbm48, Sall4, Atg4d, Mblac1, Gpbp1l1, Magohb, Itga8,
Kcnip2, Sestd1, B3glct, Phf1, Sart3, Pigo, Prim2, Pramel12, Pcdhga5, Rps26, Pja1, Fbl, Rp9, Psmd12, Slc38a3, Fzr1, Plekho2, Wwc1, Cfap65, Ncbp3, Ebf3, Rbm42, Nmt2, Wbp2nl, Smtnl1,
Zfyve1, Slc30a7, Ect2, Adam8, Dnah17, St6galnac4, Spop, Acot11, Btg3, Kdm4c, Sh2d2a, H60b, Cfap69, Lrrc25, Dennd6b, Dhx33, Cdkn2aip, Tmtc4, Rpl35a, Adgrg2, Kbtbd7, Mtcl1, Kcna6, Mpi, Bdh1,
Fimp1, Mob2, Rhcg, Socs6, Def8, Atxn10, Oit3, Snrpf, Mrps30, Lgi4, Dtnb, 4930518I15Rik, B430305J03Rik, Rab4b, Gdf9, Or52n4, Taf7l2, Lyzl4, Lztr1, Rrp15, Usp44, Eml2, Stmn2, Als2cl, Psmf1,
Pclaf, Vmp1, Kbtbd2, Syt14, Eloa, Pum2, Smtnl2, Wnt2b, Pkp4, Cfap77, Pfkfb3, Ppp3ca, Me2, Ccdc85b, Anxa1, Zfp74, Wdr82, Snx10, Lrrc10b, Gpatch4, Rexo4, Acap2, Slco1a5, Zfp324, Tarbp2,
Cdc123, Akna, Spink2, Zer1, Henmt1, Trp53inp2, Ankrd1, Patz1, 1700020N01Rik, Asb8, Rragc, Fam135b, Ak3, Mtbp, Map2k3, Fgd5, Tuft1, Bcdin3d, Sacm1l, Shfl, Actl6b, Fhl2, Zfp1005, Nus1, Cdh4,
As3mt, Rhpn1, Slc6a21, Mob1b, Liph, Gars1, Prpf4b, Cox16, Zbtb16, Qrich1, Eaf1, Puf60, Trmt112, Tprg1l, Htr1b, Ppp1r14d, Alkbh3, Mgat2, Pcdhb3, Tbx18, Trbv31, Rps8, Col6a5, Hrh2, Cideb,
Emc4, Tspan2, Tcstv2b, Mylip, Saraf, Bsdc1, Arhgap21, Zfp830, Urod, Nup210l, Gsx1, Cdc37l1, Tmem267, Erc1, Mrpl32, Nfam1, Acly, Rab39a, Fut1, Tmem231, Taar2, Acad10, Rcn3, Rbp4, Slc25a25,
Cntd1, Tmem45a, Fgf22, Isg20l2, Ndc80, Tmtc3, Prokr2, Ypel3, Bpgm, Atp6v1a, Ak7, Yrdc, Tango2, Mid1, Myo15a, Bche, Amhr2, Slc15a3, Haghl, Pars2, Lhpp, Sowaha, Pelo, Sart1, Fut10,
Ndc1, Ppfia3, Magel2, Smchd1, N4bp2l2, Impg1, Scara3, Rnf26, Cecr2, Sdhaf2, Csrnp2, Hic1, Acp5, Slc35a5, Hsp90ab1, Slc9a3, Chst11, Cep57, Zfand4, Ccne1, Abcg4, Rps28, Bptf, Zfp998, Frem2,
Stard9, Hspb9, Rph3al, Rangap1, En2, Foxk1, Kcnj13, Sem1, Dst, Plk5, Sp8, Rbm15b, Maea, Lrrc49, Gp5, Nsmce4a, Zdbf2, Fndc1, Cyfip1, Slfn3, Tex9, Mboat1, Rcl1, Zc3hav1l, Fam168a,
Ephb3, Gm19426, Fbrsl1, Lypla1, Lmod2, Slc22a8, Rps2, Shank2, Myt1, Larp4b, Zkscan1, Map2k6, Coro2b, Ccdc30, Bcar3, Septin10, Pgrmc2, Lmnb1, Zfp345, Usp29, Oma1, Gm11149, Nln, Mapda, Ciao2a,
Ercc6, Rpl41, B3galt1, Slc41a1, Stil, Cdh20, Kif3c, Ppp1cb, Prkag3, Adgrv1, Gls2, Mtres1, St3gal2, Snrnp35, Asap3, Zswim3, Elk3, Tmem60, Msrb3, Selplg, Ccna2, Cyp26c1, Naca, Med25, Efnb1,
Hdx, Sin3b, Ap4s1, Sdhb, Trib2, Stxbp1, Mpv17l2, Dcst1, Btbd3, Tmem87a, Fkrp, Plekhh2, Best2, Sertm2, Nobox, Lrfn4, Abi2, Rnf214, Atp12a, Ptpn6, Rab2b, Hras, Brme1, Tex26, 1700056E22Rik,
Plpbp, Hnf4a, Chrna3, Slc35e2, Nkiras2, Map1s, Snrpb2, Ppp1r16a, Pax5, Fpgt, Ift70a1, Zfp668, Inpp4b, Znhit1, Atmin, Ammecr1, AW146154, Hyou1, Arrb1, Prss1l, Vps45, Secisbp2, Tnnt1, P2rx4, Nr2c2,
Dmac2, Scx, Erc2, Npcd, Ltn1, Mrpl39, Slc2a5, Ncoa1, Napa, Zfp444, Snapc2, Arhgef39, Diaph2, Fam124a, H2az2, Zfp54, Snapc1, Ewsr1, Ofd1, Usp51, Epc2, Batf, Exd1, Mvp, Zbtb9
